Organism: Homo sapiens
Source: miEAA, GO Annotations indirect mature (part 2 of 2)

microRNAs, continued:
hsa-miR-4723-5p, hsa-miR-4724-3p, hsa-miR-4724-5p, hsa-miR-4725-3p, hsa-miR-4725-5p, hsa-miR-4726-3p, hsa-miR-4726-5p, hsa-miR-4727-3p, hsa-miR-4727-5p, hsa-miR-4728-3p, hsa-miR-4728-5p, hsa-miR-4729, hsa-miR-4731-3p, hsa-miR-4731-5p, hsa-miR-4732-3p, hsa-miR-4732-5p, hsa-miR-4733-3p, hsa-miR-4733-5p, hsa-miR-4735-3p, hsa-miR-4735-5p, hsa-miR-4736, hsa-miR-4738-3p, hsa-miR-4738-5p, hsa-miR-4739, hsa-miR-4740-3p,
hsa-miR-4740-5p, hsa-miR-4741, hsa-miR-4742-3p, hsa-miR-4742-5p, hsa-miR-4743-3p, hsa-miR-4743-5p, hsa-miR-4744, hsa-miR-4745-3p, hsa-miR-4745-5p, hsa-miR-4746-3p, hsa-miR-4747-3p, hsa-miR-4747-5p, hsa-miR-4748, hsa-miR-4749-3p, hsa-miR-4749-5p, hsa-miR-4750-3p, hsa-miR-4751, hsa-miR-4753-3p, hsa-miR-4753-5p, hsa-miR-4754, hsa-miR-4755-3p, hsa-miR-4755-5p, hsa-miR-4756-3p, hsa-miR-4756-5p, hsa-miR-4757-3p,
hsa-miR-4757-5p, hsa-miR-4758-3p, hsa-miR-4758-5p, hsa-miR-4759, hsa-miR-4760-3p, hsa-miR-4760-5p, hsa-miR-4761-3p, hsa-miR-4761-5p, hsa-miR-4762-3p, hsa-miR-4762-5p, hsa-miR-4763-3p, hsa-miR-4763-5p, hsa-miR-4764-3p, hsa-miR-4764-5p, hsa-miR-4766-5p, hsa-miR-4767, hsa-miR-4768-3p, hsa-miR-4768-5p, hsa-miR-4769-3p, hsa-miR-4769-5p, hsa-miR-4770, hsa-miR-4771, hsa-miR-4772-3p, hsa-miR-4772-5p, hsa-miR-4773,
hsa-miR-4774-3p, hsa-miR-4774-5p, hsa-miR-4775, hsa-miR-4776-3p, hsa-miR-4777-5p, hsa-miR-4778-3p, hsa-miR-4778-5p, hsa-miR-4779, hsa-miR-4780, hsa-miR-4781-3p, hsa-miR-4782-5p, hsa-miR-4784, hsa-miR-4786-3p, hsa-miR-4786-5p, hsa-miR-4788, hsa-miR-4789-3p, hsa-miR-4789-5p, hsa-miR-4793-3p, hsa-miR-4793-5p, hsa-miR-4794, hsa-miR-4795-3p, hsa-miR-4795-5p, hsa-miR-4796-3p, hsa-miR-4796-5p, hsa-miR-4797-3p,
hsa-miR-4797-5p, hsa-miR-4799-3p, hsa-miR-4799-5p, hsa-miR-4800-5p, hsa-miR-4801, hsa-miR-4802-3p, hsa-miR-4802-5p, hsa-miR-4803, hsa-miR-4804-3p, hsa-miR-483-3p, hsa-miR-483-5p, hsa-miR-484, hsa-miR-485-3p, hsa-miR-485-5p, hsa-miR-486-3p, hsa-miR-486-5p, hsa-miR-487a-3p, hsa-miR-487b-3p, hsa-miR-488-3p, hsa-miR-488-5p, hsa-miR-489-3p, hsa-miR-490-3p, hsa-miR-490-5p, hsa-miR-491-5p, hsa-miR-492,
hsa-miR-493-3p, hsa-miR-493-5p, hsa-miR-494-3p, hsa-miR-495-3p, hsa-miR-495-5p, hsa-miR-496, hsa-miR-497-3p, hsa-miR-497-5p, hsa-miR-498-5p, hsa-miR-4999-3p, hsa-miR-4999-5p, hsa-miR-499a-3p, hsa-miR-499a-5p, hsa-miR-499b-3p, hsa-miR-499b-5p, hsa-miR-5000-5p, hsa-miR-5001-3p, hsa-miR-5001-5p, hsa-miR-5003-3p, hsa-miR-5003-5p, hsa-miR-5004-5p, hsa-miR-5006-3p, hsa-miR-5006-5p, hsa-miR-5007-3p, hsa-miR-5007-5p,
hsa-miR-5009-3p, hsa-miR-5009-5p, hsa-miR-500a-3p, hsa-miR-500a-5p, hsa-miR-500b-3p, hsa-miR-500b-5p, hsa-miR-501-5p, hsa-miR-5010-3p, hsa-miR-5010-5p, hsa-miR-5011-5p, hsa-miR-502-5p, hsa-miR-503-3p, hsa-miR-503-5p, hsa-miR-504-3p, hsa-miR-504-5p, hsa-miR-5047, hsa-miR-505-3p, hsa-miR-505-5p, hsa-miR-506-3p, hsa-miR-507, hsa-miR-508-3p, hsa-miR-508-5p, hsa-miR-5087, hsa-miR-5088-3p, hsa-miR-5088-5p,
hsa-miR-5089-5p, hsa-miR-509-3-5p, hsa-miR-509-3p, hsa-miR-509-5p, hsa-miR-5090, hsa-miR-5093, hsa-miR-5094, hsa-miR-510-3p, hsa-miR-510-5p, hsa-miR-5100, hsa-miR-511-3p, hsa-miR-511-5p, hsa-miR-512-3p, hsa-miR-512-5p, hsa-miR-513a-3p, hsa-miR-513a-5p, hsa-miR-513b-3p, hsa-miR-513b-5p, hsa-miR-513c-3p, hsa-miR-514a-3p, hsa-miR-514a-5p, hsa-miR-514b-3p, hsa-miR-515-3p, hsa-miR-515-5p, hsa-miR-517-5p,
hsa-miR-5186, hsa-miR-5187-5p, hsa-miR-5189-3p, hsa-miR-5189-5p, hsa-miR-518a-3p, hsa-miR-518a-5p, hsa-miR-518b, hsa-miR-518c-3p, hsa-miR-518c-5p, hsa-miR-518d-3p, hsa-miR-518d-5p, hsa-miR-518e-3p, hsa-miR-518e-5p, hsa-miR-518f-3p, hsa-miR-518f-5p, hsa-miR-5190, hsa-miR-5191, hsa-miR-5192, hsa-miR-5193, hsa-miR-5194, hsa-miR-5195-3p, hsa-miR-5196-3p, hsa-miR-5196-5p, hsa-miR-5197-3p, hsa-miR-519a-3p,
hsa-miR-519a-5p, hsa-miR-519b-3p, hsa-miR-519b-5p, hsa-miR-519c-3p, hsa-miR-519c-5p, hsa-miR-519d-3p, hsa-miR-519d-5p, hsa-miR-519e-3p, hsa-miR-519e-5p, hsa-miR-520a-3p, hsa-miR-520a-5p, hsa-miR-520b-3p, hsa-miR-520c-3p, hsa-miR-520c-5p, hsa-miR-520d-3p, hsa-miR-520d-5p, hsa-miR-520e-3p, hsa-miR-520f-3p, hsa-miR-520f-5p, hsa-miR-520g-3p, hsa-miR-520g-5p, hsa-miR-520h, hsa-miR-522-3p, hsa-miR-522-5p, hsa-miR-523-5p,
hsa-miR-524-5p, hsa-miR-525-5p, hsa-miR-526a-5p, hsa-miR-526b-3p, hsa-miR-526b-5p, hsa-miR-527, hsa-miR-532-3p, hsa-miR-532-5p, hsa-miR-539-3p, hsa-miR-539-5p, hsa-miR-541-3p, hsa-miR-541-5p, hsa-miR-542-3p, hsa-miR-543, hsa-miR-544a, hsa-miR-544b, hsa-miR-545-3p, hsa-miR-545-5p, hsa-miR-548a-3p, hsa-miR-548a-5p, hsa-miR-548aa, hsa-miR-548ab, hsa-miR-548ac, hsa-miR-548ad-5p, hsa-miR-548ae-3p,
hsa-miR-548ae-5p, hsa-miR-548ag, hsa-miR-548ah-3p, hsa-miR-548ah-5p, hsa-miR-548ai, hsa-miR-548aj-3p, hsa-miR-548aj-5p, hsa-miR-548ak, hsa-miR-548al, hsa-miR-548am-3p, hsa-miR-548am-5p, hsa-miR-548an, hsa-miR-548ao-5p, hsa-miR-548ap-3p, hsa-miR-548ap-5p, hsa-miR-548aq-3p, hsa-miR-548aq-5p, hsa-miR-548ar-3p, hsa-miR-548ar-5p, hsa-miR-548as-3p, hsa-miR-548as-5p, hsa-miR-548at-3p, hsa-miR-548at-5p, hsa-miR-548au-3p, hsa-miR-548au-5p,
hsa-miR-548av-3p, hsa-miR-548av-5p, hsa-miR-548aw, hsa-miR-548ax, hsa-miR-548ay-3p, hsa-miR-548ay-5p, hsa-miR-548az-3p, hsa-miR-548az-5p, hsa-miR-548b-3p, hsa-miR-548b-5p, hsa-miR-548ba, hsa-miR-548bb-3p, hsa-miR-548bb-5p, hsa-miR-548c-3p, hsa-miR-548c-5p, hsa-miR-548d-3p, hsa-miR-548d-5p, hsa-miR-548e-3p, hsa-miR-548e-5p, hsa-miR-548f-3p, hsa-miR-548f-5p, hsa-miR-548g-5p, hsa-miR-548h-3p, hsa-miR-548h-5p, hsa-miR-548i,
hsa-miR-548j-3p, hsa-miR-548j-5p, hsa-miR-548k, hsa-miR-548l, hsa-miR-548m, hsa-miR-548n, hsa-miR-548o-3p, hsa-miR-548o-5p, hsa-miR-548q, hsa-miR-548s, hsa-miR-548t-3p, hsa-miR-548t-5p, hsa-miR-548u, hsa-miR-548v, hsa-miR-548w, hsa-miR-548x-3p, hsa-miR-548x-5p, hsa-miR-548y, hsa-miR-548z, hsa-miR-549a-3p, hsa-miR-550a-3-5p, hsa-miR-550a-3p, hsa-miR-550a-5p, hsa-miR-550b-2-5p, hsa-miR-550b-3p,
hsa-miR-551b-5p, hsa-miR-552-3p, hsa-miR-552-5p, hsa-miR-554, hsa-miR-555, hsa-miR-556-3p, hsa-miR-556-5p, hsa-miR-557, hsa-miR-5571-3p, hsa-miR-5571-5p, hsa-miR-5572, hsa-miR-558, hsa-miR-5580-3p, hsa-miR-5581-3p, hsa-miR-5581-5p, hsa-miR-5582-3p, hsa-miR-5582-5p, hsa-miR-5583-3p, hsa-miR-5584-5p, hsa-miR-5585-3p, hsa-miR-5585-5p, hsa-miR-5586-3p, hsa-miR-5586-5p, hsa-miR-5587-3p, hsa-miR-5587-5p,
hsa-miR-5588-3p, hsa-miR-5588-5p, hsa-miR-5589-3p, hsa-miR-5589-5p, hsa-miR-559, hsa-miR-5590-3p, hsa-miR-5591-3p, hsa-miR-5591-5p, hsa-miR-561-3p, hsa-miR-562, hsa-miR-564, hsa-miR-567, hsa-miR-568, hsa-miR-5680, hsa-miR-5681a, hsa-miR-5682, hsa-miR-5683, hsa-miR-5685, hsa-miR-5687, hsa-miR-5688, hsa-miR-5689, hsa-miR-569, hsa-miR-5690, hsa-miR-5691, hsa-miR-5692a,
hsa-miR-5692b, hsa-miR-5692c, hsa-miR-5693, hsa-miR-5694, hsa-miR-5695, hsa-miR-5696, hsa-miR-5697, hsa-miR-5698, hsa-miR-5699-3p, hsa-miR-5699-5p, hsa-miR-570-3p, hsa-miR-570-5p, hsa-miR-5701, hsa-miR-5703, hsa-miR-5706, hsa-miR-572, hsa-miR-573, hsa-miR-574-5p, hsa-miR-575, hsa-miR-576-3p, hsa-miR-576-5p, hsa-miR-577, hsa-miR-578, hsa-miR-5787, hsa-miR-579-3p,
hsa-miR-580-3p, hsa-miR-580-5p, hsa-miR-581, hsa-miR-582-3p, hsa-miR-582-5p, hsa-miR-583, hsa-miR-584-3p, hsa-miR-584-5p, hsa-miR-585-3p, hsa-miR-585-5p, hsa-miR-586, hsa-miR-587, hsa-miR-588, hsa-miR-589-3p, hsa-miR-589-5p, hsa-miR-590-3p, hsa-miR-593-3p, hsa-miR-593-5p, hsa-miR-595, hsa-miR-599, hsa-miR-601, hsa-miR-602, hsa-miR-603, hsa-miR-604, hsa-miR-605-3p,
hsa-miR-605-5p, hsa-miR-606, hsa-miR-607, hsa-miR-6071, hsa-miR-6072, hsa-miR-6074, hsa-miR-6076, hsa-miR-6077, hsa-miR-6078, hsa-miR-6079, hsa-miR-608, hsa-miR-6080, hsa-miR-6081, hsa-miR-6083, hsa-miR-6085, hsa-miR-6086, hsa-miR-6088, hsa-miR-6089, hsa-miR-6090, hsa-miR-610, hsa-miR-612, hsa-miR-6124, hsa-miR-6126, hsa-miR-6127, hsa-miR-6129,
hsa-miR-6130, hsa-miR-6131, hsa-miR-6132, hsa-miR-6133, hsa-miR-6134, hsa-miR-615-3p, hsa-miR-615-5p, hsa-miR-616-3p, hsa-miR-616-5p, hsa-miR-6165, hsa-miR-617, hsa-miR-618, hsa-miR-619-3p, hsa-miR-619-5p, hsa-miR-620, hsa-miR-622, hsa-miR-623, hsa-miR-624-3p, hsa-miR-624-5p, hsa-miR-625-3p, hsa-miR-625-5p, hsa-miR-627-3p, hsa-miR-628-5p, hsa-miR-629-3p, hsa-miR-629-5p,
hsa-miR-630, hsa-miR-632, hsa-miR-633, hsa-miR-634, hsa-miR-636, hsa-miR-637, hsa-miR-638, hsa-miR-639, hsa-miR-640, hsa-miR-641, hsa-miR-642a-3p, hsa-miR-642a-5p, hsa-miR-642b-3p, hsa-miR-643, hsa-miR-644a, hsa-miR-645, hsa-miR-646, hsa-miR-647, hsa-miR-648, hsa-miR-649, hsa-miR-6499-3p, hsa-miR-650, hsa-miR-6500-3p, hsa-miR-6500-5p, hsa-miR-6501-3p,
hsa-miR-6501-5p, hsa-miR-6502-3p, hsa-miR-6502-5p, hsa-miR-6503-3p, hsa-miR-6503-5p, hsa-miR-6504-3p, hsa-miR-6505-3p, hsa-miR-6505-5p, hsa-miR-6506-5p, hsa-miR-6507-5p, hsa-miR-6508-3p, hsa-miR-6509-3p, hsa-miR-6509-5p, hsa-miR-651-3p, hsa-miR-651-5p, hsa-miR-6510-3p, hsa-miR-6511a-3p, hsa-miR-6511a-5p, hsa-miR-6511b-3p, hsa-miR-6511b-5p, hsa-miR-6512-3p, hsa-miR-6512-5p, hsa-miR-6513-3p, hsa-miR-6513-5p, hsa-miR-6514-3p,
hsa-miR-6515-3p, hsa-miR-6515-5p, hsa-miR-6516-3p, hsa-miR-6516-5p, hsa-miR-652-3p, hsa-miR-653-3p, hsa-miR-653-5p, hsa-miR-654-3p, hsa-miR-654-5p, hsa-miR-655-3p, hsa-miR-656-3p, hsa-miR-656-5p, hsa-miR-657, hsa-miR-658, hsa-miR-660-3p, hsa-miR-660-5p, hsa-miR-661, hsa-miR-663a, hsa-miR-664a-3p, hsa-miR-664a-5p, hsa-miR-664b-3p, hsa-miR-665, hsa-miR-668-3p, hsa-miR-670-3p, hsa-miR-670-5p,
hsa-miR-671-5p, hsa-miR-6715a-3p, hsa-miR-6715b-3p, hsa-miR-6716-5p, hsa-miR-6720-3p, hsa-miR-6720-5p, hsa-miR-6721-5p, hsa-miR-6722-3p, hsa-miR-6722-5p, hsa-miR-6724-5p, hsa-miR-6726-3p, hsa-miR-6726-5p, hsa-miR-6727-3p, hsa-miR-6727-5p, hsa-miR-6728-3p, hsa-miR-6728-5p, hsa-miR-6729-3p, hsa-miR-6730-5p, hsa-miR-6731-3p, hsa-miR-6731-5p, hsa-miR-6732-3p, hsa-miR-6732-5p, hsa-miR-6733-3p, hsa-miR-6733-5p, hsa-miR-6734-3p,
hsa-miR-6734-5p, hsa-miR-6735-5p, hsa-miR-6736-3p, hsa-miR-6736-5p, hsa-miR-6737-5p, hsa-miR-6738-3p, hsa-miR-6738-5p, hsa-miR-6739-5p, hsa-miR-6740-3p, hsa-miR-6740-5p, hsa-miR-6741-3p, hsa-miR-6741-5p, hsa-miR-6742-3p, hsa-miR-6742-5p, hsa-miR-6743-5p, hsa-miR-6744-3p, hsa-miR-6744-5p, hsa-miR-6745, hsa-miR-6746-5p, hsa-miR-6747-3p, hsa-miR-6747-5p, hsa-miR-6748-3p, hsa-miR-6748-5p, hsa-miR-6749-3p, hsa-miR-675-3p,
hsa-miR-675-5p, hsa-miR-6750-3p, hsa-miR-6750-5p, hsa-miR-6751-5p, hsa-miR-6752-3p, hsa-miR-6753-3p, hsa-miR-6753-5p, hsa-miR-6754-3p, hsa-miR-6754-5p, hsa-miR-6755-3p, hsa-miR-6756-3p, hsa-miR-6756-5p, hsa-miR-6757-3p, hsa-miR-6757-5p, hsa-miR-6758-3p, hsa-miR-6758-5p, hsa-miR-6759-3p, hsa-miR-6759-5p, hsa-miR-676-5p, hsa-miR-6760-3p, hsa-miR-6760-5p, hsa-miR-6761-5p, hsa-miR-6762-5p, hsa-miR-6763-5p, hsa-miR-6764-3p,
hsa-miR-6764-5p, hsa-miR-6765-3p, hsa-miR-6765-5p, hsa-miR-6766-5p, hsa-miR-6767-3p, hsa-miR-6768-3p, hsa-miR-6768-5p, hsa-miR-6769a-3p, hsa-miR-6769a-5p, hsa-miR-6769b-3p, hsa-miR-6769b-5p, hsa-miR-6770-5p, hsa-miR-6771-3p, hsa-miR-6771-5p, hsa-miR-6772-3p, hsa-miR-6773-3p, hsa-miR-6773-5p, hsa-miR-6774-5p, hsa-miR-6775-3p, hsa-miR-6775-5p, hsa-miR-6776-3p, hsa-miR-6776-5p, hsa-miR-6777-3p, hsa-miR-6777-5p, hsa-miR-6778-3p,
hsa-miR-6778-5p, hsa-miR-6779-3p, hsa-miR-6779-5p, hsa-miR-6780a-3p, hsa-miR-6780a-5p, hsa-miR-6780b-3p, hsa-miR-6780b-5p, hsa-miR-6781-3p, hsa-miR-6782-3p, hsa-miR-6782-5p, hsa-miR-6783-3p, hsa-miR-6783-5p, hsa-miR-6784-3p, hsa-miR-6785-5p, hsa-miR-6786-3p, hsa-miR-6786-5p, hsa-miR-6787-3p, hsa-miR-6787-5p, hsa-miR-6788-5p, hsa-miR-6789-3p, hsa-miR-6789-5p, hsa-miR-6790-3p, hsa-miR-6791-3p, hsa-miR-6791-5p, hsa-miR-6792-3p,
hsa-miR-6792-5p, hsa-miR-6793-3p, hsa-miR-6793-5p, hsa-miR-6794-3p, hsa-miR-6794-5p, hsa-miR-6795-3p, hsa-miR-6795-5p, hsa-miR-6796-3p, hsa-miR-6796-5p, hsa-miR-6797-3p, hsa-miR-6797-5p, hsa-miR-6798-5p, hsa-miR-6799-3p, hsa-miR-6799-5p, hsa-miR-6800-3p, hsa-miR-6800-5p, hsa-miR-6801-3p, hsa-miR-6801-5p, hsa-miR-6802-3p, hsa-miR-6802-5p, hsa-miR-6803-5p, hsa-miR-6804-5p, hsa-miR-6805-3p, hsa-miR-6805-5p, hsa-miR-6807-5p,
hsa-miR-6808-3p, hsa-miR-6808-5p, hsa-miR-6809-3p, hsa-miR-6809-5p, hsa-miR-6810-3p, hsa-miR-6810-5p, hsa-miR-6811-3p, hsa-miR-6812-3p, hsa-miR-6812-5p, hsa-miR-6813-3p, hsa-miR-6813-5p, hsa-miR-6814-5p, hsa-miR-6815-5p, hsa-miR-6816-3p, hsa-miR-6816-5p, hsa-miR-6817-3p, hsa-miR-6817-5p, hsa-miR-6818-3p, hsa-miR-6818-5p, hsa-miR-6819-3p, hsa-miR-6819-5p, hsa-miR-6820-3p, hsa-miR-6820-5p, hsa-miR-6821-3p, hsa-miR-6821-5p,
hsa-miR-6822-3p, hsa-miR-6822-5p, hsa-miR-6823-3p, hsa-miR-6823-5p, hsa-miR-6824-3p, hsa-miR-6824-5p, hsa-miR-6825-5p, hsa-miR-6826-3p, hsa-miR-6827-3p, hsa-miR-6827-5p, hsa-miR-6828-3p, hsa-miR-6828-5p, hsa-miR-6829-3p, hsa-miR-6829-5p, hsa-miR-6831-3p, hsa-miR-6831-5p, hsa-miR-6832-3p, hsa-miR-6832-5p, hsa-miR-6833-3p, hsa-miR-6833-5p, hsa-miR-6834-3p, hsa-miR-6834-5p, hsa-miR-6835-3p, hsa-miR-6835-5p, hsa-miR-6836-3p,
hsa-miR-6836-5p, hsa-miR-6837-3p, hsa-miR-6837-5p, hsa-miR-6838-5p, hsa-miR-6839-3p, hsa-miR-6839-5p, hsa-miR-6840-3p, hsa-miR-6842-3p, hsa-miR-6842-5p, hsa-miR-6843-3p, hsa-miR-6844, hsa-miR-6845-3p, hsa-miR-6845-5p, hsa-miR-6846-3p, hsa-miR-6846-5p, hsa-miR-6847-3p, hsa-miR-6847-5p, hsa-miR-6848-3p, hsa-miR-6848-5p, hsa-miR-6849-3p, hsa-miR-6849-5p, hsa-miR-6850-3p, hsa-miR-6851-5p, hsa-miR-6852-3p, hsa-miR-6852-5p,
hsa-miR-6853-3p, hsa-miR-6853-5p, hsa-miR-6854-3p, hsa-miR-6854-5p, hsa-miR-6855-3p, hsa-miR-6855-5p, hsa-miR-6856-3p, hsa-miR-6856-5p, hsa-miR-6857-3p, hsa-miR-6857-5p, hsa-miR-6858-3p, hsa-miR-6858-5p, hsa-miR-6859-3p, hsa-miR-6859-5p, hsa-miR-6860, hsa-miR-6861-3p, hsa-miR-6862-3p, hsa-miR-6862-5p, hsa-miR-6864-3p, hsa-miR-6865-3p, hsa-miR-6865-5p, hsa-miR-6866-3p, hsa-miR-6866-5p, hsa-miR-6867-3p, hsa-miR-6867-5p,
hsa-miR-6868-3p, hsa-miR-6868-5p, hsa-miR-6869-5p, hsa-miR-6870-5p, hsa-miR-6871-3p, hsa-miR-6871-5p, hsa-miR-6872-3p, hsa-miR-6873-3p, hsa-miR-6873-5p, hsa-miR-6875-3p, hsa-miR-6875-5p, hsa-miR-6876-5p, hsa-miR-6877-3p, hsa-miR-6877-5p, hsa-miR-6878-3p, hsa-miR-6878-5p, hsa-miR-6879-3p, hsa-miR-6879-5p, hsa-miR-6880-5p, hsa-miR-6881-3p, hsa-miR-6881-5p, hsa-miR-6882-3p, hsa-miR-6883-3p, hsa-miR-6883-5p, hsa-miR-6884-3p,
hsa-miR-6884-5p, hsa-miR-6885-3p, hsa-miR-6885-5p, hsa-miR-6886-3p, hsa-miR-6886-5p, hsa-miR-6887-3p, hsa-miR-6887-5p, hsa-miR-6888-3p, hsa-miR-6888-5p, hsa-miR-6889-3p, hsa-miR-6889-5p, hsa-miR-6890-3p, hsa-miR-6890-5p, hsa-miR-6891-3p, hsa-miR-6891-5p, hsa-miR-6892-3p, hsa-miR-6892-5p, hsa-miR-6893-3p, hsa-miR-6893-5p, hsa-miR-6894-3p, hsa-miR-6894-5p, hsa-miR-6895-3p, hsa-miR-7-1-3p, hsa-miR-7-2-3p, hsa-miR-7-5p,
hsa-miR-708-3p, hsa-miR-708-5p, hsa-miR-7106-3p, hsa-miR-7106-5p, hsa-miR-7107-3p, hsa-miR-7107-5p, hsa-miR-7108-3p, hsa-miR-7109-3p, hsa-miR-7109-5p, hsa-miR-711, hsa-miR-7110-3p, hsa-miR-7111-3p, hsa-miR-7111-5p, hsa-miR-7113-3p, hsa-miR-7113-5p, hsa-miR-7114-3p, hsa-miR-7114-5p, hsa-miR-7150, hsa-miR-7151-3p, hsa-miR-7151-5p, hsa-miR-7152-5p, hsa-miR-7153-3p, hsa-miR-7153-5p, hsa-miR-7154-3p, hsa-miR-7154-5p,
hsa-miR-7155-3p, hsa-miR-7155-5p, hsa-miR-7156-3p, hsa-miR-7156-5p, hsa-miR-7157-5p, hsa-miR-7158-3p, hsa-miR-7158-5p, hsa-miR-7159-3p, hsa-miR-7159-5p, hsa-miR-7160-5p, hsa-miR-7161-3p, hsa-miR-7161-5p, hsa-miR-7162-3p, hsa-miR-744-3p, hsa-miR-744-5p, hsa-miR-7515, hsa-miR-758-3p, hsa-miR-759, hsa-miR-760, hsa-miR-761, hsa-miR-762, hsa-miR-764, hsa-miR-765, hsa-miR-766-3p, hsa-miR-766-5p,
hsa-miR-767-3p, hsa-miR-767-5p, hsa-miR-769-3p, hsa-miR-769-5p, hsa-miR-770-5p, hsa-miR-7703, hsa-miR-7706, hsa-miR-7843-5p, hsa-miR-7844-5p, hsa-miR-7845-5p, hsa-miR-7846-3p, hsa-miR-7847-3p, hsa-miR-7848-3p, hsa-miR-7849-3p, hsa-miR-7850-5p, hsa-miR-7851-3p, hsa-miR-7853-5p, hsa-miR-7854-3p, hsa-miR-7856-5p, hsa-miR-7973, hsa-miR-7974, hsa-miR-7975, hsa-miR-7976, hsa-miR-7977, hsa-miR-802,
hsa-miR-8052, hsa-miR-8054, hsa-miR-8055, hsa-miR-8057, hsa-miR-8058, hsa-miR-8060, hsa-miR-8061, hsa-miR-8062, hsa-miR-8063, hsa-miR-8064, hsa-miR-8065, hsa-miR-8068, hsa-miR-8069, hsa-miR-8070, hsa-miR-8071, hsa-miR-8072, hsa-miR-8075, hsa-miR-8076, hsa-miR-8077, hsa-miR-8078, hsa-miR-8079, hsa-miR-8080, hsa-miR-8082, hsa-miR-8083, hsa-miR-8084,
hsa-miR-8085, hsa-miR-8086, hsa-miR-8087, hsa-miR-8089, hsa-miR-8485, hsa-miR-873-3p, hsa-miR-873-5p, hsa-miR-874-3p, hsa-miR-874-5p, hsa-miR-875-3p, hsa-miR-875-5p, hsa-miR-876-3p, hsa-miR-876-5p, hsa-miR-877-3p, hsa-miR-877-5p, hsa-miR-885-3p, hsa-miR-885-5p, hsa-miR-887-5p, hsa-miR-888-3p, hsa-miR-888-5p, hsa-miR-889-3p, hsa-miR-889-5p, hsa-miR-890, hsa-miR-891a-3p, hsa-miR-891a-5p,
hsa-miR-891b, hsa-miR-892a, hsa-miR-892b, hsa-miR-892c-3p, hsa-miR-892c-5p, hsa-miR-9-3p, hsa-miR-9-5p, hsa-miR-920, hsa-miR-922, hsa-miR-92a-1-5p, hsa-miR-92a-2-5p, hsa-miR-92a-3p, hsa-miR-92b-3p, hsa-miR-92b-5p, hsa-miR-93-3p, hsa-miR-93-5p, hsa-miR-934, hsa-miR-935, hsa-miR-936, hsa-miR-938, hsa-miR-939-3p, hsa-miR-939-5p, hsa-miR-940, hsa-miR-941, hsa-miR-942-3p,
hsa-miR-942-5p, hsa-miR-943, hsa-miR-944, hsa-miR-95-5p, hsa-miR-9500, hsa-miR-96-3p, hsa-miR-96-5p, hsa-miR-98-3p, hsa-miR-98-5p, hsa-miR-99a-3p, hsa-miR-99a-5p, hsa-miR-99b-3p, hsa-miR-99b-5p

microRNA set: protein serine/threonine kinase activity (GO:0004674)
